microRNA set: AGAGAUU
Species: Gallus gallus
Database: miEAA, miRBase Seed family mature

microRNAs (1):
gga-miR-7473-5p
